Organism: Canis lupus familiaris
Source: Gene Ontology annotations
Aspect: molecular function
Evidence codes: IBA biological aspect of ancestor; IEA electronic annotation

Genes annotated directly (5):
- LOC475563 (ubiquitin-conjugating enzyme E2 E1-like): enables, IBA
- UBE2L6 (ubiquitin conjugating enzyme E2 L6): enables, IEA
- HERC5 (HECT and RLD domain containing E3 ubiquitin protein ligase 5): enables, IBA; IEA
- UBE2E2 (ubiquitin conjugating enzyme E2 E2): enables, IBA; IEA
- UBE2E1 (ubiquitin conjugating enzyme E2 E1): enables, IBA

GO term: ISG15 transferase activity
Catalysis of the transfer of ISG15 from one protein to another via the reaction X-ISG15 + Y = Y-ISG15 + X, where both X-ISG15 and Y-ISG15 are covalent linkages.
Identifier: GO:0042296
Parent terms: is a ubiquitin-like protein transferase activity
Child terms with annotated genes: ISG15 ligase activity (1)
